Structure: branchial arch mesenchyme derived from head mesoderm
Species: Mus musculus
Database: Alliance of Genome Resources curated wild-type expression
Identifier: EMAPA:32751
Parent terms: part of branchial arch mesenchyme
Child terms with annotated genes: 1st branchial arch mesenchyme derived from head mesoderm (16); 2nd branchial arch mesenchyme derived from head mesoderm (4); 3rd branchial arch mesenchyme derived from head mesoderm (3)
Aspect: anatomical structure

Genes expressed here (5):
- Crk (Crk proto-oncogene, adaptor protein): (TS17, RNA in situ) PMID:32041892
- Crkl (Crk like proto-oncogene, adaptor protein): (TS17, RNA in situ) PMID:32041892
- Ess2 (ess-2 splicing factor): (TS17, RNA in situ) PMID:9499415
- Tbx1 (T-box 1): (TS13, RNA in situ) PMID:26382615
- Kdr (kinase insert domain protein receptor): (TS13, immunohistochemistry) PMID:26382615; (TS13, RNA in situ) PMID:26382615

Further genes annotated to more specific terms (16):
Cxcr4 Yap1 Isl1 Sf3b4 Foxc2 Fn1 Efna1 Pitx2 Myod1 Lbx1 Hoxa3 Casp3 Tcf21 Rhob Edn1 Adamts9
